Response to Laminar Fluid Shear Stress (GO:0034616)
Homo sapiens, Enrichr library GO Biological Process 2026

Set type: genes annotated to a Gene Ontology biological process
Resource: http://www.geneontology.org/

Genes (11):
- ASS1 (argininosuccinate synthase 1)
- XBP1 (X-box binding protein 1)
- MAPK7 (mitogen-activated protein kinase 7)
- MAP2K5 (mitogen-activated protein kinase kinase 5)
- ABCA1 (ATP binding cassette subfamily A member 1)
- SREBF2 (sterol regulatory element binding transcription factor 2)
- KLF2 (KLF transcription factor 2)
- KLF4 (KLF transcription factor 4)
- NFE2L2 (NFE2 like bZIP transcription factor 2)
- SMAD6 (SMAD family member 6)
- SMAD7 (SMAD family member 7)
